Organism: Sus scrofa
Source: Gene Ontology annotations
Aspect: biological process
Evidence codes: IBA biological aspect of ancestor; IEA electronic annotation

Genes annotated directly (2):
- OSR1 (odd-skipped related transcription factor 1): involved in, IBA; IEA
- OSR2 (odd-skipped related transciption factor 2): involved in, IBA

Genes annotated directly: involved in, IEA (4):
EPHB2, EPHB3, FOXB1, NKX3-1

Further genes annotated to more specific terms (4):
PSAP, SOX9, WNT11, PSAPL1

GO term: urogenital system development
The process whose specific outcome is the progression of the urogenital system over time, from its formation to the mature structure.
Identifier: GO:0001655
Parent terms: is a system development; is a animal gross anatomical part developmental process
Child terms with annotated genes: prostate gland development (4); cloaca development (1)
